TADALAFIL
Homo sapiens, DGIdb

Targets (4):
- CYP3A5 (cytochrome P450 family 3 subfamily A member 5): PharmGKB
- PDE11A (phosphodiesterase 11A): inhibitor; GuideToPharmacology
- PDE4A (phosphodiesterase 4A): TEND
- PDE5A (phosphodiesterase 5A): inhibitor; ChEMBL, GuideToPharmacology, TEND, TTD, TdgClinicalTrial
